Organism: Bos taurus
Source: Gene Ontology annotations
Aspect: molecular function
Evidence codes: IEA electronic annotation

Genes annotated directly (1):
- GANAB (glucosidase II alpha subunit): enables, IEA

GO term: glucan 1,3-alpha-glucosidase activity
Catalysis of the hydrolysis of terminal (1->3)-alpha-D-glucosidic links in 1,3-alpha-D-glucans.
Identifier: GO:0033919
Parent terms: is a alpha-glucosidase activity
